Set: GOBP_HETEROPHILIC_CELL_CELL_ADHESION
Species: Homo sapiens
Database: MSigDB 2026.2.Hs, GO biological process
Description: heterophilic cell-cell adhesion
Exact source: GO:0007157

Members (51):
CEACAM6, ITGAL, FAT4, PSG11, NTM, SCARF2, HMCN1, ICAM1, REG3A, CEACAM8, LSAMP, NEGR1, LGALS7B, JAML, UMOD, NECTIN4, CRB2, PVR, SCARF1, CBLN1, CD209, NRXN1, PSG5, VCAM1, CD6,
IGSF23, CADM1, CXADR, CCDC141, SELL, CRB1, SELP, IGLON5, CRTAM, AMIGO1, AMIGO2, OPCML, CADM3, NECTIN1, NECTIN3, CD164, CEACAM5, AMIGO3, PSG2, GRID2, CEACAM19, NLGN1, CEACAM18, ALCAM, DCHS1,
SELE
